# phorbol-12-myristate

Organism: Homo sapiens
Source: Harmonizome dataset CTD Gene-Chemical Interactions
Set type: chemical
Association: gene-chemical associations by manual literature curation
Measurement: association by literature curation

Genes (9):
IL6, NCOR1, NR1I2, IL4, CXCL8, ESRRA, CFTR, IL13, IL5

Link: http://ctdbase.org/detail.go?type=chem&acc=C119222
